Organism: Homo sapiens
Source: miEAA, miRWalk GO mature

microRNAs (91):
- hsa-let-7b-5p
- hsa-let-7c-5p
- hsa-let-7f-5p
- hsa-miR-1-3p
- hsa-miR-101-3p
- hsa-miR-103a-3p
- hsa-miR-106b-5p
- hsa-miR-10a-5p
- hsa-miR-122-5p
- hsa-miR-1229-3p
- hsa-miR-124-3p
- hsa-miR-125b-5p
- hsa-miR-126-3p
- hsa-miR-128-3p
- hsa-miR-1301-3p
- hsa-miR-135a-5p
- hsa-miR-135b-5p
- hsa-miR-138-5p
- hsa-miR-140-5p
- hsa-miR-141-3p
- hsa-miR-145-5p
- hsa-miR-148a-3p
- hsa-miR-148b-3p
- hsa-miR-149-5p
- hsa-miR-155-5p
- hsa-miR-16-5p
- hsa-miR-17-5p
- hsa-miR-181a-5p
- hsa-miR-181b-5p
- hsa-miR-182-5p
- hsa-miR-183-5p
- hsa-miR-185-5p
- hsa-miR-186-5p
- hsa-miR-18a-3p
- hsa-miR-18a-5p
- hsa-miR-192-5p
- hsa-miR-193b-3p
- hsa-miR-194-5p
- hsa-miR-197-3p
- hsa-miR-199a-5p
- hsa-miR-203a-3p
- hsa-miR-204-5p
- hsa-miR-21-5p
- hsa-miR-210-3p
- hsa-miR-215-5p
- hsa-miR-218-5p
- hsa-miR-221-3p
- hsa-miR-24-3p
- hsa-miR-26a-5p
- hsa-miR-26b-5p
- hsa-miR-27a-3p
- hsa-miR-27b-5p
- hsa-miR-29a-3p
- hsa-miR-29c-3p
- hsa-miR-30a-5p
- hsa-miR-30b-5p
- hsa-miR-30c-5p
- hsa-mir-31
- hsa-miR-31-5p
- hsa-miR-320a-3p
- hsa-miR-320c
- hsa-miR-324-3p
- hsa-miR-324-5p
- hsa-miR-326
- hsa-miR-331-3p
- hsa-miR-335-5p
- hsa-miR-338-3p
- hsa-miR-339-5p
- hsa-miR-34a-5p
- hsa-miR-34b-3p
- hsa-miR-34b-5p
- hsa-miR-34c-5p
- hsa-miR-372-3p
- hsa-miR-373-3p
- hsa-miR-425-5p
- hsa-miR-429
- hsa-miR-455-3p
- hsa-miR-484
- hsa-miR-503-5p
- hsa-miR-522-3p
- hsa-miR-545-3p
- hsa-miR-615-3p
- hsa-miR-630
- hsa-miR-7-5p
- hsa-miR-744-5p
- hsa-miR-769-3p
- hsa-miR-877-3p
- hsa-miR-9-5p
- hsa-miR-92a-3p
- hsa-miR-93-5p
- hsa-miR-96-5p

microRNA set: GO0090090 negative regulation of canonical wnt receptor signaling pathway
